microRNA set: GO0004488 methylenetetrahydrofolate dehydrogenase nadpposi activity
Species: Homo sapiens
Database: miEAA, miRWalk GO mature

microRNAs (18):
hsa-let-7a-5p, hsa-miR-1-3p, hsa-miR-106b-5p, hsa-miR-155-5p, hsa-miR-16-5p, hsa-miR-17-3p, hsa-miR-193b-3p, hsa-miR-29c-3p, hsa-miR-30d-5p, hsa-miR-30e-5p, hsa-miR-324-5p, hsa-miR-421, hsa-miR-484, hsa-miR-615-3p, hsa-miR-744-5p, hsa-miR-877-5p, hsa-miR-887-3p, hsa-miR-96-5p
